Organism: Candidozyma auris
Source: Gene Ontology annotations
Aspect: molecular function
Evidence codes: IEA electronic annotation

Genes annotated directly (1):
- B9J08_002594: enables, IEA

GO term: protein-succinyllysine desuccinylase activity
Catalysis of the reaction: N(6)-succinyl-L-lysyl-[protein] + NAD+ + H2O = 2''-O-succinyl-ADP-D-ribose + nicotinamide + L-lysyl-[protein].
Identifier: GO:0036055
Synonyms: peptidyl-succinyllysine desuccinylase activity
Parent terms: is a NAD-dependent protein lysine deacylase activity
